TEX56P (Homo sapiens): relations recorded in curated interaction databases

TEX56P interacts with ACTA2 (BioGRID) [PMID 33961781]; APP (BioGRID) [PMID 21244100, 21832049]; EIF3F (BioGRID) [PMID 32296183]; FAM133B (BioGRID) [PMID 33961781]; LIMA1 (BioGRID) [PMID 33961781]; MPRIP (BioGRID) [PMID 33961781]; NEXN (BioGRID) [PMID 33961781]; RAI14 (BioGRID) [PMID 33961781]; RIOX2 (BioGRID) [PMID 33961781]; RNF123 (BioGRID) [PMID 29676528]; SVIL (BioGRID) [PMID 33961781]; TP53 (BioGRID) [PMID 32807901]; TPM2 (BioGRID) [PMID 33961781].